negative regulation of mitotic nuclear division
Homo sapiens, miEAA, miRPathDB GO Biological process mature

microRNAs (4):
hsa-miR-192-5p, hsa-miR-215-5p, hsa-miR-224-5p, hsa-miR-26a-5p
